PD085175
Homo sapiens, Probes & Drugs

Targets (4):
- CTSL (cathepsin L): biochemical pActivity 6.5
- CTSK (cathepsin K): biochemical pActivity 8.59
- CTSB (cathepsin B): biochemical pActivity 5.39
- CTSS (cathepsin S): biochemical pActivity 6.36
